Gene set: activating
Species: Homo sapiens
Database: Harmonizome dataset GeneRIF Biological Term Annotations
Set type: biological term
Association: gene-biological term associations from literature-supported statements describing functions of genes
Measurement: association by literature curation

Genes (1073):
CTNNB1, ERCC6, BSG, IQSEC1, IL4, PTGER1, ATOH1, NR2C2AP, PDCD6, BMPR2, CD48, AIMP1, SRR, DIABLO, IL13, PTEN, VEGFD, CD69, S100A11, HK2, GFRA1, STAT5A, SERPINE1, MIR449A, PRODH,
MDM4, FHIT, WNT1, PDCD4, PROCR, PSMD10, GP6, GCKR, RAP1A, ECT2, VEGFC, SIN3A, HNRNPK, PITX2, TEK, GNRH1, TP73, CASP1, PRKN, CCNE1, APLP2, FGFBP1, SH2B1, PTGS2, CSF1R,
TREM1, PRDX1, LTC4S, PROC, MTOR, BLVRA, HNF1A, LUM, MIR494, FN1, SERPINB4, PTK6, FOXM1, IL15, PTP4A3, NAV1, CCR2, KIR3DS1, BCL2L11, ITGA3, ARHGAP31, NR1I3, GNB1, NFIA, CAMK2G,
IGF1R, B3GNT8, DCC, CFH, RACGAP1, TOPBP1, NNMT, CEBPB, TRPC3, CYP27B1, IKZF1, FLT3, FOXO1, ABL1, GZMB, IVL, FYN, TREM2, AURKA, PNPLA2, JAK3, SGK1, KCNMB1, IGFBP4, SOX11,
FAM162A, PLAU, CSNK2A1, CCR5, FCMR, F2, GOLPH3, NCR3, TWIST1, MAB21L1, PCDH9, CBR3, ITGA4, KCNB1, TACR3, FLT4, UBA2, LGALS1, EDA2R, MARCHF5, CASP6, TIMP1, EPO, HBEGF, MMP12,
SLAMF6, CDK2, CCAR1, GPR174, NPM1, UBE3A, LGALS3, F2RL3, PTH, LGALS9, RPSA, KCNJ11, MALT1, CFLAR, GNAS, TNF, CDH1, BMI1, CDK8, WAS, ARF5, EZR, S100A4, FZR1, PLCG1,
SIRT1, ADM, CD40LG, UCHL1, OLIG2, MIR148A, HLA-A, OPRK1, GP1BA, HIC1, IRF3, NDRG1, TMPRSS4, PLK1, SEMA3E, GRM3, CCN2, KIR2DS1, RWDD2B, CDKN1A, FCGR2C, PDCD5, IQGAP1, MIR106B, THBS1,
PI4KA, CAPN1, FBXW7, TYROBP, TNFRSF11B, PTPRC, SLIT2, FERMT3, ARHGAP21, KDM4C, GATA1, AKT1, MIR27A, TAL1, CYP11A1, RUNX1T1, TERT, FOXO3, CRP, DNMT3L, MBL2, NET1, ACVR1, PLD1, EP300,
MAPRE2, F3, JUN, SPTAN1, SERPING1, TFAP2B, PTPN6, SPN, ITGB3, ANGPTL2, POU2F2, HES1, CTNND2, DNM1, HOXC9, STRADA, INF2, ERBB4, TNFSF10, CLEC7A, CAV1, CD247, ROBO4, PLAUR, SMAD4,
GH1, NFKBIA, CEACAM6, TGFB1, CD28, CRTC2, FUT3, EFNB1, ETS1, MIR499A, BMP7, HRH1, KLRC1, ADAP1, KDR, CXCL10, KSR1, NR1I2, PLXNB1, USP25, BIN1, RACK1, AIP, MAP3K5, NR1H3,
PTK2, HSF1, MAP3K9, STX2, YWHAQ, ATF2, CCNB1, PYCARD, MCL1, ADCYAP1, IL18, DDIT3, ATF4, MIR20A, TNIP2, DUSP4, NFE2L2, SH3GL2, CXCR2, MUC5AC, B3GNT2, CREB1, MIR182, TRPC6, ILK,
PIKFYVE, SQSTM1, DDAH1, ARHGAP33, MIR155, RELA, EPAS1, PTPN2, CHGA, SUMO1, STK4, OPRD1, TOB1, PRMT5, MYC, KIR2DL3, TGFA, LCK, FGF1, COL1A2, TNK2, CTSL, TRPM8, LRRC3, MYO9B,
EGR2, FGFR4, KLF4, TREML3P, XBP1, ARID1B, PATZ1, RHO, CDC25B, PTPN11, RPS6KA1, ZKSCAN4, CHEK1, DCLRE1C, JAK2, PIDD1, HGF, TGM2, BRSK2, C1QTNF6, TNFRSF1A, F5, CMKLR1, FGF23, HNRNPD,
RPS6KA5, SNAI1, THOC1, BECN1, RAB7B, ATF5, VAV1, PSTPIP2, ARFGEF1, NCR1, IL10, IFNB1, SH2D1A, PRSS3, FCGR2A, TLR4, MKNK1, RAET1E, ANXA2, TAT, ADORA1, LEF1, PPP1R15A, ATM, RHBDD1,
NFE4, RELN, PTH1R, RUNX3, GPT2, ERF, CHRNA6, NECTIN2, NOTCH3, MIR25, KIF23, MIR31, SAT1, RAC2, SOD2, CD63, PRKCI, MAP2K3, RGS16, KCTD10, IL6, STIM1, EZH2, NOS3, HABP2,
BRAF, BMP2, AIF1, CD300E, ATXN2, CDK1, NR1H2, GUCY2D, HAS2, ZEB1, PVR, PDX1, BID, H3-3A, FCER1G, TNFRSF6B, TIE1, FOSL1, LILRA2, KAT2B, UBE2M, IGK, PRKCQ, SHH, ETV1,
HIPK2, CDC25A, CYP3A4, ABI1, GSN, MIR124-1, MPL, MEFV, MAP4K3, KLF5, PAK5, AVPR2, IDO1, LRP1, SFTPA1, WASL, TFAP2A, OAS1, NRAS, MAP2K1, GATA2, PRKD3, NTRK2, SLC7A11, LILRB1,
STAT3, PDPK1, TRPA1, BCL2L1, F9, NOX5, INHBA, TBXA2R, FCER2, CITED2, GCG, ACER2, ADORA2B, LCP2, BCAR4, CALR, TRAF3IP2, WNT2, POSTN, ING1, KMT2D, IL33, ERN1, RALBP1, FGF10,
CREM, MIR200C, MAP2K6, MAPK13, APBA3, ADIPOQ, HOXA10, CASP3, IGFBP3, CYP2D6, KLRK1, CMA1, ABCB1, TNFSF9, FGF7, WLS, ASCL1, SMAD2, PAFAH1B1, NOTCH1, CFL1, KIR2DL2, PDE4D, MASP1, IL7,
HNRNPA1, CDKN2AIP, RHEB, LAMTOR5, PRP4K, EPHA4, BAD, RIPK2, LIG4, DBI, CRLF2, MVP, SPP1, RPS3, EPHB1, E2F1, RAG1, ARHGEF7, ARHGEF5, MICA, TNFRSF13B, SLC19A1, CAMK2A, GBF1, MAPK8,
TAC1, ORMDL3, IRX2, RPN2, ITGA5, TFPI, CAMP, IFNA1, TBC1D16, TXNIP, RRAS, PKLR, STAT1, CXCR4, WNT5A, TBL1XR1, NR3C1, CRH, GSK3B, COX4I1, PXN, AREG, SRSF1, PPARA, SP110,
TFRC, DLL4, PRKAB1, MAGEL2, FOXO4, KCNE1, ANXA2R, ABCG2, GSK3A, IGF1, ITGB1, SMAD7, WNT10A, PTPN1, S100B, TSC2, ORAI1, ERG, TGFBR2, TNKS, LYN, IGFBP5, POU4F3, ESR1, PRKAR1A,
ATF3, COMMD1, IL25, VCL, NR2F2, HLA-G, ADRM1, CTTN, RHOA, WDR35, MIR208A, IL9, HNF4A, FGF2, EGFR, PTPN3, FOS, FPR3, CTSB, BRSK1, AASDH, NFKB1, SRC, PPP2R5C, TRIM27,
BIRC7, BTK, TSHR, MIR330, SSH1, AGTR2, TLR2, MMP14, MIR122, MAP3K7, IL27, TCERG1, CCL20, SKP2, THBD, MYOCD, AKT3, CDX2, CYP2C19, SDC1, STIM2, BDNF, TRIO, FPR1, PLA2G2A,
EIF2AK3, HSPA9, RYR2, MAP3K8, ARAF, TP53, TRIP12, MAPK14, CD226, KISS1, RIPK1, TNFRSF10B, INPP5D, PIK3CB, SP3, IL33R, NOX1, PTPA, DDX6, CDC25C, C3, BCL3, EDN1, NOTCH2, RFXAP,
HDAC1, RAD51, GLI1, KLF8, DCTN1, IL21, F2R, RXFP2, IL23A, MAPK3, TMPRSS2, KIR2DS5, SEPTIN9, RASA1, MIRLET7A1, FBXO22, PRKG1, PRKCD, TXN, ELK1, CCND1, ADIPOR1, FGFR3, CDK4, VIP,
CRTC1, SPINK5, HIF1A, HBB, RICTOR, KCNH2, SCN5A, LRRK2, GCK, MFN2, PRNP, ALK, AXIN1, KIR2DS4, CSF1, PLA2G4A, PSAP, BMP4, CDK7, GNAQ, HEY2, MET, S1PR1, SERPINB5, DAPK1,
PRDX2, WDR5, PPT1, PAX5, FSHR, PPP1R2, RNF20, CDKN1B, TNFSF13B, HLA-DRB1, AQP1, KIT, ADAM15, PINK1, CCL7, HTT, NTF3, CCL27, E2F2, ATR, DUSP1, BAX, LILRA6, VAC14, PID1,
SMYD3, LEP, TFAP2D, CERS6, MMP2, SOD1, IFNG, NOD1, PRKACA, GRIK2, IL1A, PGR, IHH, PPARGC1A, RAB5A, SF1, ERBB2, BRCA1, CCKBR, PITX1, IL22, MS4A1, APAF1, BBC3, NLRP3,
CRTC3, PDCD10, CDC42, CD19, SIRT4, KLRC2, MDM2, DIO2, GSAP, FLOT1, FNBP1L, SLC33A1, CASP14, JAK1, ULK1, GSTP1, ADORA3, S100A8, ARFGAP1, PTGER2, HLA-B, HDAC2, TNFAIP1, ANXA1, FCGR3A,
MAP3K1, BCL2, ITGB6, SHANK2, SLC9A1, PARK7, PLD2, TRAPPC4, NFAT5, SAA1, MIR222, AHR, PFKM, CHUK, AFP, DUSP6, BCL6, KIR2DL4, EGR1, NCR2, HMGB1, FMR1, NPY, MAX, SMO,
KLRF1, PAX2, F8, TGFB3, MIR30A, KAT6B, RARRES2, TLR1, STUB1, RAB4A, RELB, CDK3, PTGFR, ABCC8, APOA1, NRG1, GDF15, RAG2, F10, TIMP2, UBA6, ALOX5, RAC1, HMGA2, CD74,
PTPRU, P2RY1, MIR451A, TGFBI, STK25, HSPA5, TLR9, IL7R, TBX2, RD3, ATF1, ICAM1, MTHFR, STAT5B, RAF1, IFNL1, CASP8, IL17F, KEAP1, CYBB, TNFSF14, SST, CASR, FGF21, ZNF148,
MAPK12, RHOB, KLRD1, PTHLH, MICB, CXCL12, MYBPH, ACO1, KIR2DL1, PRKAA1, GNLY, MAPKAPK2, CTSG, MASP2, WNT3A, RASAL1, SMAD3, LHCGR, ALOX5AP, GABPA, KCNQ1, PAK1, KRAS, CYP19A1, GLUD1,
KCNJ8, PIP5K1A, HLA-C, COL2A1, ZEB2, PTMA, TPSG1, SELE, HPSE, PROM1, STK11, CEACAM5, TAB1, NR4A2, GNB3, SAE1, IL17A, AKR1B1, CASP7, SMPD1, PPARG, FCN3, TRADD, TAF1, RIGI,
KLF1, RAB38, PRKCB, CNR1, MIR371A, MMP7, CCNY, KIR3DL3, IL1RN, CYP1A1, ELF4, PDGFRA, MAP3K14, ARIH2, MMP10, APIP, EIF1AX, ARHGAP35, KAT6A, MYCN, RHOJ, EIF3I, UVRAG, SMPD2, CCN1,
ADORA2A, PIN1, TGFBR1, PDGFB, RETN, FPR2, PRSS8, SMARCD3, YAP1, HLA-E, ARRB2, SGK3, ITPR1, PIK3CG, CHRM3, CCND3, KITLG, MIR221, ANGPT4, ANGPT2, SSTR2, ARHGAP26, KIR3DL1, ANGPT1, L1CAM,
VCAM1, RYR3, NCR3LG1, CTLA4, CIB1, F2RL1, CDKN2A, PRKCA, TNFSF11, ARRB1, GLRA1, RUNX1, VIM, NMNAT1, CLU, ABCA1, CCL5, BATF, LAT, TNFRSF12A, ST14, TRPM7, APP, MRC1, DISC1,
HRAS, ADIPOR2, ATF6, RET, SMTNL1, CLDN7, TNFSF12, ROCK1, MAPK1, FCRL1, AIM2, ITGB8, RPS6KA3, FGF19, TGFBR3, GRB7, EIF2AK2, FRMD6, EIF2AK4, CASP2, KIF1B, BACE2, SEMA5A, MYD88, MIF,
EDNRB, PRKCE, CEBPA, ADAM10, PAWR, AGER, CD80, CXCL8, EGF, ITGAV, SNAI2, COMT, MIR223, IL24, GDI1, S100A9, F7, SGK2, E2F3, GLP2R, NQO1, CCL13, KNG1, MUC1, TPI1,
PNKD, IFNL2, PIK3CA, SYK, INS, AR, PDGFRB, TP63, TMSB10, NAT1, NPC1, RGS14, RIT1, HDAC3, CBL, NR2C1, TWIST2, SLC9A3, AKT2, CACUL1, CAB39, IL12A, ITGB5, CCL2, UCP2,
FOXC1, CXCR1, HCFC1, CD244, DGKE, OXT, AGT, KIR2DS3, PLXND1, MED12, TRPV1, ERCC1, HMOX1, NTRK1, CFTR, KIR2DS2, KLK4, NUP88, MMP9, MIR21, PRTN3, LIMS1, RGS4, FOLR2, RXRA,
HBG1, NKX2-5, ACP3, NFATC2, CASP9, CCR1, F11, EPCAM, PPARGC1B, FGFR2, HPSE2, FCGR2B, BIRC5, SELPLG, MIR301A, RAET1G, LIN28B, CREBBP, IL1B, CNR2, SP1, VEGFA, KLK7
